GO term: protein-N-terminal amino-acid acetyltransferase activity
Species: Aspergillus nidulans FGSC A4
Database: Gene Ontology annotations
Description: Catalysis of the reaction: acetyl-CoA + an N-terminal L-alpha-aminoacyl-[protein] = CoA + H+ + N-terminal Nalpha-acetyl-L-alpha-aminoacyl-[protein].
Identifier: GO:0004596
Synonyms: acetyl-CoA:peptide alpha-N-acetyltransferase activity; acetyl-CoA:peptide nalpha-acetyltransferase activity; nalpha-acetyltransferase activity; peptide alpha-N-acetyltransferase activity; protein N-terminal acetyltransferase activity
Parent terms: is a protein N-acetyltransferase activity
Child terms with annotated genes: protein-N-terminal-alanine acetyltransferase activity (1); protein N-terminal-methionine acetyltransferase activity (1); tubulin N-terminal-methionine acetyltransferase activity (1); protein N-terminal-serine acetyltransferase activity (2)
Aspect: molecular function
Evidence codes: IBA biological aspect of ancestor; IEA electronic annotation

Genes annotated directly (5):
- ANIA_01328 (peptide alpha-N-acetyltransferase complex A subunit ARD1): enables, IBA; IEA
- pbsA: enables, IEA
- ANIA_03828 (uncharacterized protein): enables, IBA
- ANIA_04993 (peptide alpha-N-acetyltransferase MAK3): enables, IBA; IEA
- ANIA_02745 (peptide alpha-N-acetyltransferase complex B subunit NAT3): enables, IBA

Further genes annotated to more specific terms (3):
- ANIA_10478 (uncharacterized protein)
- ANIA_03825 (N-terminal L-serine N(alpha)-acetyltransferase NatD)
- ANIA_08604 (GNAT family N-acetyltransferase)
